Organism: Mus musculus
Source: miEAA, GO Annotations indirect mature

microRNAs (3):
- mmu-miR-223-3p
- mmu-miR-301a-3p
- mmu-miR-9-5p

microRNA set: negative regulation of endothelial cell activation (GO:1904988)
